Gene list: TG(22:1(13Z)/18:2(9Z,12Z)/20:4(5Z,8Z,11Z,14Z))
Species: Homo sapiens
Database: Harmonizome dataset HMDB Metabolites of Enzymes
Link: http://www.hmdb.ca/metabolites/HMDB51669
Set type: metabolite
Association: protein-metabolite associations by manual literature curation
Measurement: association by literature curation

Genes (34):
DGAT1 MTTP SLC27A1 APOE P4HB LIPF MGLL PLB1 CPT1B LIPE LIPG CES1 APOA1 APOB PNLIP PNLIPRP1 DGAT2 LIPA PNLIPRP2 CPT1A APOA4 PNPLA4 APOA5 LPL LIPC
MOGAT1 CEL CD36 APOC3 MOGAT2 PNPLA3 MOGAT3 CPT2 CETP
